Organism: Homo sapiens
Source: Harmonizome dataset GeneRIF Biological Term Annotations
Set type: biological term
Association: gene-biological term associations from literature-supported statements describing functions of genes
Measurement: association by literature curation

Genes (5):
NEK2 NEWENTRY PDS5B REC8 SGO1

Set: sgol1
shugoshin-like 1 (S. pombe). The protein encoded by this gene is a member of the shugoshin family of proteins. This protein is thought to protect centromeric cohesin from cleavage during mitotic prophase by preventing phosphorylation of a cohesin subunit. Reduced expression of this gene leads to the premature loss of centromeric cohesion, mis-segregation of sister chromatids, and mitotic arrest. Evidence suggests that this protein also protects a small subset of cohesin found along the length of the chromosome arms during mitotic prophase. An isoform lacking exon 6 has been shown to play a role in the cohesion of centrioles (PMID: 16582621 and PMID:18331714). Mutations in this gene have been associated with Chronic Atrial and Intestinal Dysrhythmia (CAID) syndrome, characterized by the co-occurrence of Sick Sinus Syndrome (SSS) and Chronic Intestinal Pseudo-obstruction (CIPO) within the first four decades of life (PMID:25282101). Fibroblast cells from CAID patients exhibited both increased cell proliferation and higher rates of senescence. Pseudogenes of this gene have been found on chromosomes 1 and 7. Alternative splicing results in multiple transcript variants. [provided by RefSeq, Mar 2015] (NCBI Entrez Gene Database, 151648)
